# positive regulation of mitotic centrosome separation

Organism: Sus scrofa
Source: Gene Ontology annotations
Aspect: biological process
Evidence codes: IBA biological aspect of ancestor; IEA electronic annotation

Any process that activates or increases the frequency, rate or extent of centrosome separation.

Genes annotated directly (2):
- NSFL1C (NSFL1 cofactor): involved in, IBA
- UBXN2B (UBX domain protein 2B): involved in, IBA; IEA

Identifier: GO:0046604
Synonyms: up regulation of mitotic centrosome separation; up-regulation of mitotic centrosome separation; upregulation of mitotic centrosome separation
Parent terms: is a regulation of mitotic centrosome separation; is a positive regulation of cell cycle process
Regulates: positively regulates mitotic centrosome separation
